Organism: Caenorhabditis elegans
Source: WormEnrichr library GO Biological Process 2018
Set type: genes annotated to a Gene Ontology biological process

Genes (13):
hda-1 dpl-1 hpl-1 gap-1 lip-1 lin-15B hpl-2 efl-1 gei-4 chd-3 gap-2 sra-13 tap-1

Gene list: negative regulation of small GTPase mediated signal transduction (GO:0051058)
